Organism: Homo sapiens
Source: TFLink, small- and large-scale evidence

Targets (15):
AFP, DDB1, DDB2, FOS, GNRH1, HSD11B2, MBP, MSH2, MYC, PLAT, PPP2R2D, PRG2, SFTPB, SP3, TP53

Transcription factor: NF1 (neurofibromin 1)
